Gene set: hsa-miR-1587
Species: Homo sapiens
Database: Harmonizome dataset TargetScan Predicted Conserved microRNA Targets
Link: http://www.targetscan.org/cgi-bin/targetscan/vert_70/targetscan.cgi?mirg=hsa-miR-1587
Set type: microRNA
Association: target gene-microRNA associations predicted using conserved miRNA seed sequences
Measurement: association by computational motif search

Genes (203):
SPINK4, GNG2, SASH1, PLK2, UBAP2L, ZSWIM5, TAGLN, NSD3, TMBIM1, FBXL16, VTN, MLLT6, PKP2, ZC3H10, TOX2, CBX1, ANAPC15, DFFB, CHD5, CCDC88B, KIAA0930, CCSER2, PLEKHA8, PAX7, MARCHF1,
ZNF513, SOX12, LIFR, CACNG8, RTL5, ITIH5, MPZ, SIDT2, TPSD1, NCOR1, RREB1, ARHGAP42, MID2, GNAI2, RAB11A, MMAB, AQP1, TAB2, NECTIN2, MORF4L2, SFXN2, TXLNG, LDOC1, PPME1, ERMN,
FRMPD4, SZRD1, CRLF3, TBL1XR1, WDR48, CDC42SE1, ATP5MF-PTCD1, PTCD1, DCDC2B, SEMA5B, ERI3, AHCY, CCDC93, EDEM3, HHLA2, MRAS, NAA80, SLC6A17, KLLN, VWA3A, FAM43B, SHISA6, MRPS14, NCSTN, NAA60,
RNF41, ZNF281, ZNF652, IRF2BP2, SLC8A2, RAB8A, NPTX1, NFIX, PIM2, TMEM127, FBXO25, RBBP4, FAM13A, SLC37A2, EIF5, THSD4, ZHX3, CLCNKB, DBNDD1, LARP1, CLCNKA, CUX1, DCAF7, KCMF1, MCTP2,
ELAVL3, CPD, TYRO3, TANC2, STK40, PELI3, SETBP1, TJAP1, ZNRF1, NFYA, FAM219A, APBA2, MTCH1, TSC22D3, ITGA5, DHDDS, SDC3, NR2F1, SEMA4G, ENOSF1, PTPN14, C22orf23, ST8SIA3, P4HB, FLT1,
IVD, SCUBE3, LMTK2, HES2, GCKR, EEF2K, MYH10, GREB1, MYO1C, CFAP263, PAX5, CLCN6, SLC12A4, FNIP1, DCX, ABLIM2, SHANK2, SLAIN2, USP9X, ACVR1B, ACVRL1, STON1, UBE2J1, TXLNA, STXBP4,
BAZ1B, PDE4D, TMEM135, DCAF5, SLC35A4, TNS4, MS4A15, CELF1, RASGRF1, PHF24, ST8SIA4, ELK1, DELE1, RASSF2, RRP1B, PLEKHM3, KCNQ1, ILDR2, STK16, MXD1, GABRA4, PFKFB2, TSHZ2, SH3PXD2B, USP30,
STX17, ONECUT2, SCAI, NFASC, CPLX2, UBN2, ZMIZ2, IGF2BP1, UBFD1, PTPRD, ZDHHC22, ATG13, LDLRAD2, MED29, ANKRD52, RAB43, TET3, CPEB3, SLC46A1, WDR82, AAK1, SDK2, HCN4, ISY1-RAB43, ZNF618,
BAG1, HIF1AN, STUM
